Phosphodiesterase 4D (PDE4D)
Therapeutic Target Database, successful target

Gene: PDE4D
Synonyms: cAMP-specific 3',5'-cyclic phosphodiesterase 4D; PDE43; DPDE3
Class: Phosphoric diester hydrolase
EC number: EC 3.1.4.53
Function: Hydrolyzes the second messenger cAMP, which is a key regulator of many important physiological processes.

Drugs by highest clinical status
Approved: Papaverine (inhibitor)
Phase 3: DENBUFYLLINE (inhibitor); SOTB07 (inhibitor)
Phase 2: BPN14770 (inhibitor); AN-2898 (inhibitor); GPD-1116 (inhibitor); TA-7906 (inhibitor); HT-0712 (inhibitor); TOFIMILAST (inhibitor); AWD-12-281 (inhibitor); LIRIMILAST (inhibitor); Oglemilast (inhibitor); MK-0873 (inhibitor); OX-914 (inhibitor); CC-1088 (inhibitor); Revamilast (inhibitor); Piclamilast (inhibitor)
Phase 1: AVE-8112 (inhibitor); MEM-1414 (inhibitor); GSK-356278 (inhibitor); Ronomilast (inhibitor)
Discontinued in Phase 2: CI-1018 (inhibitor); KW-4490 (inhibitor); V-11294A (inhibitor); Daxalipram (inhibitor); CDP840 (inhibitor); LAS-37779 (inhibitor)
Discontinued in Phase 1: SCH-351591 (inhibitor); YM-976 (inhibitor); D-4418 (inhibitor)
Terminated: ZAPRINAST (inhibitor); TJN-598 (inhibitor); GW-3600 (inhibitor); NIK-616 (inhibitor); Torbafylline (modulator); D-22888 (modulator)
Investigative: 1-Butyl-3-methyl-3,7-dihydro-purine-2,6-dione (inhibitor); 1-Methyl-3-propyl-3,7-dihydro-purine-2,6-dione (inhibitor); AL-59640 (modulator); ZL-N-91 (modulator); CH-3697 (modulator); KF-66490 (inhibitor); L-454560 (inhibitor); CHF-5480 (inhibitor); ASP-3258 (inhibitor); TAS-203 (inhibitor); OCID-2987 (inhibitor); CD-160130 (inhibitor); L-869298 (inhibitor); UCB-101333-3 (inhibitor); RS-25344 (inhibitor); ROLIPRAM (inhibitor); isobutylmethylxanthine (inhibitor)
